mismatch repair
Candida albicans SC5314, Gene Ontology annotations

A system for the correction of errors in which an incorrect base, which cannot form hydrogen bonds with the corresponding base in the parent strand, is incorporated into the daughter strand. The mismatch repair system promotes genomic fidelity by repairing base-base mismatches, insertion-deletion loops and heterologies generated during DNA replication and recombination.

Identifier: GO:0006298
Synonyms: MMR
Parent terms: is a DNA repair
Child terms with annotated genes: mismatch repair involved in maintenance of fidelity involved in DNA-dependent DNA replication (1)
Aspect: biological process
Evidence codes: IBA biological aspect of ancestor; IEA electronic annotation

Genes annotated directly (4):
- CAALFM_CR01790CA (MutS family protein): acts upstream of or within, IEA
- CAALFM_CR03440WA (uncharacterized protein): acts upstream of or within, IEA
- CAALFM_CR03590CA (DNA 5'-adenosine monophosphate hydrolase): acts upstream of or within, IEA
- RAD4: acts upstream of or within, IEA | involved in, IBA

Genes annotated directly: involved in, IBA (8):
MLH3, POL30, MLH1, CAALFM_C403680CA, MSH3, MSH6, MSH2, PMS1

Further genes annotated to more specific terms (1):
- RNH35 (ribonuclease H2 catalytic subunit)
